# cardiac Troponin complex

Organism: Mus musculus
Source: Gene Ontology annotations
Aspect: cellular component
Evidence codes: IBA biological aspect of ancestor; IEA electronic annotation; IPI physical interaction; ISO sequence orthology

A complex of accessory proteins (cardiac troponin T, cardiac troponin I and cardiac troponin C) found associated with actin in cardiac muscle thin filaments; involved in calcium regulation important for muscle contraction.

Genes annotated directly (3):
- Tnnc1 (troponin C, cardiac/slow skeletal): part of, IPI PMID:31954841; IBA; IEA; ISO
- Tnnt2 (troponin T2, cardiac): part of, IPI PMID:31954841; ISO
- Tnni3 (troponin I, cardiac 3): part of, IPI PMID:31954841; IEA; ISO

Identifier: GO:1990584
Parent terms: is a troponin complex
